microRNA set: CAUGACA
Species: Mus musculus
Database: miEAA, miRBase Seed family mature

microRNAs (1):
mmu-miR-878-3p
